Organism: Dictyostelium discoideum
Source: Gene Ontology annotations
Aspect: molecular function
Evidence codes: IBA biological aspect of ancestor; IEA electronic annotation; ISS sequence or structural similarity

Genes annotated directly (1):
- metK (S-adenosylmethionine synthetase): enables, IEA; ISS; IBA

GO term: methionine adenosyltransferase activity
Catalysis of the reaction: ATP + L-methionine + H2O = phosphate + diphosphate + S-adenosyl-L-methionine.
Identifier: GO:0004478
Parent terms: is a transferase activity, transferring alkyl or aryl (other than methyl) groups
